# POU5F1-18700969-MESC-mouse

Organism: Mus musculus (genes given as human orthologs)
Source: Harmonizome dataset ChEA Transcription Factor Binding Site Profiles
Set type: transcription factor binding site profile
Association: gene-transcription factor binding site profile associations from low-throughput or high-throughput transcription factor functional studies
Measurement: association by data aggregation

Genes (443):
PTTG1IP, HCK, SLC39A14, PCDHGB7, RAB3IL1, HMGN5, KDM6B, CISD1, CPSF4L, RTEL1, LY6E, SCD, GLO1, TOR2A, UTF1, H3C8, PIGO, PSAT1, TUBB2B, EPOP, SUOX, FAM168A, MYO18A, PTCH2, ENO1,
DST, CLIC1, PGP, PEDS1, USP46, FAM53C, DAB2, PGAM1, PCGF6, AKR1B1, ZNF263, SLC38A2, CDK6, SLC25A31, MEF2D, SLC8B1, COBL, ZDHHC6, ARMCX1, TGIF1, PTGIS, MRPL13, WWTR1, GPA33, PLD3,
PTCH1, MAP2K6, ANKMY2, HSPB1, CORO2A, CDS2, FNTB, PDGFA, DRC8, AMHR2, LPP, L3MBTL2, MRPL52, ZNF384, TULP2, PCDHGB6, DCXR, ANXA7, NFATC2IP, TEX2, DGCR8, DLL1, RCOR1, SLC25A1, CCDC120,
PCDHGA10, CDC50B, THY1, TCF3, GNAS, IGF2BP3, CAPNS1, CWF19L2, RPAP1, IRX2, REST, DNPEP, PLIN3, H1-2, PATZ1, RAB5A, SELENOP, RPS10, SUMO3, PFKP, SGCE, EEIG1, EXOSC5, GABPA, PPARG,
PCSK1N, H3C7, GDF3, PLIN2, BRWD1, SUPV3L1, PRMT8, FGD1, GPRC5C, ESRRB, IFITM1, CLP1, NQO2, LIN28A, STX1A, IGFBP2, FKBP4, COMMD3, MYCN, H3C3, ASCL2, H2AX, MTSS1, LYN, IRF6,
PCDHGA11, SLC35A4, FUT9, ADAM9, TOR1B, TCL1A, RMND5B, PHF6, PDK1, GJA1, DUSP10, SH3GL1, SCD5, LPAR6, IL17RD, MSANTD3, TM9SF3, HMCES, GSTA4, TCEA3, MTHFD2, FOXD3, PRG1, STAG1, MARS1,
MYO1C, GPD2, RBMXL2, INAVA, ZMYM1, PMM2, GSTP1, PA2G4, MAGI3, PALM2AKAP2, MSX2, CRIPTO, KCTD9, RAB4A, PAX6, DUSP6, GADD45G, STMN2, NOTCH4, SPRY2, MLLT6, PTGES, MAP4K4, STAT4, C1orf54,
CIDEA, PHC1, TNIP2, MTFR1, HEXB, ZNF296, DYNC1LI1, PDLIM7, NEFL, SNAI1, OOEP, MYCL, NOP9, PRDX6, RLIM, FAM162A, MKRN1, STMN3, GEMIN7, KLHL5, ID2, PHTF2, COPZ2, PGA5, PCDHGB5,
TEX19, SPP1, POU2F1, TMEM125, HSD17B11, SLCO4A1, CDCA7, POLR1D, MFAP3, NUFIP2, POLR1H, CAMKV, PARK7, AK3, ZNF428, DIDO1, TLE4, FBXO27, GAS2L1, CENPP, EPHA2, LIPG, DPYS, SNRPN, PIPOX,
TXNDC11, NDUFS6, TRIM28, ATP5MC2, PKN1, CHCHD10, GNG3, CLTC, TBC1D13, BLCAP, EMB, PCDHGC4, CREB3, MIF, HLTF, SFRP1, THAP2, PMAIP1, CKB, LEFTY1, AGER, TIMM10, POLD3, GBA1, KIF18A,
IFITM2, PCDHGA9, CUEDC2, FZD5, NTPCR, OTX2, SHROOM3, PRPS1, DPF3, BCOR, PIK3R3, TMEM47, G2E3, DPP4, MAP2K5, AHCY, CMTM8, ATP5PF, NIBAN1, SHISA5, GEMIN5, FASN, HK2, SLC12A7, IFI30,
ATF7IP, PACSIN1, EPS8L2, PCDHGA6, SPC24, APH1A, GPC4, S1PR2, A4GALT, BCL11A, SH3BGRL3, NDUFB3, NOA1, LZTS2, ERAS, STARD7, CCDC127, RIGI, PHLDA1, DNMT3L, TP53, MSH6, PLAGL1, SH3BP4, ZFAND1,
GLI1, ALOX5AP, LACTB2, NAT2, HELB, ZCRB1, PPHLN1, SCARB2, CACHD1, SLC7A3, CBX1, NUMA1, SLC12A4, NFATC4, BMERB1, YPEL2, SESN3, RPIA, ARHGAP1, TMEM186, LIMS1, PRSS50, DNAJC14, SET, ETV5,
PARP1, CARD10, PPP2R2C, SLC25A36, RPL27, ZNF24, FAM216A, LRPAP1, TNFRSF19, RLBP1, DPPA3, GID8, ATP9A, SPRY4, AKAP19, CLCN3, CPT1C, VAV3, SLC6A15, ALG8, SNURF, SH3GL2, RNF125, ETV1, IFT81,
ZNF277, MBTPS2, SGK1, CLNS1A, AKAP12, RNASEH2B, FLOT2, SEPHS1, SAMM50, OSTF1, GCNT2, NNAT, NOL9, SOX2, ID3, YARS2, KIT, NGFR, PITX2, RIF1, DUSP1, GJB3, GID4, ACKR3, SBK1,
KCNK5, CLDN4, TMSB4X, SLC2A1, MTHFD1L, TXNIP, IER2, QPRT, IGSF8, SWAP70, CDX2, CBY1, ACYP2, CCND1, YAP1, H3C1, ORAI1, ATXN3, TMEM106A, TFAP4, SAMD4B, SMARCD1, TGFBR2, EPHX2, SALL4,
EBF1, DAB1, SPRED1, FAM171B, POU4F2, RPL7L1, UBR7, PDGFC, CAMK1D, DENND2C, ULK1, SERTAD2, HMGA2, ACTR3B, PEG10, PURA, TLN1, NR0B1, ANP32A, PDLIM1, PUM3, IPMK, ELF3, AGO1, PCYT1B,
TIMM17B, LRRC27, TRIM13, SLC23A2, FOS, LRRC2, REEP3, UBA2, TOR4A, TMC6, BZW2, MRPL36, UPP1, SRR, CYB561A3, ACP6, PPP2R5C, MXI1

Study: PMID:18700969
